Organism: Homo sapiens
Source: DisGeNET, curated associations
Class: Disease or Syndrome

Associated genes (35):
- DNAI1 (dynein axonemal intermediate chain 1): score 0.50; CTD; 1 papers
- DRC1 (dynein regulatory complex subunit 1): score 0.50; CTD, ORPHANET; 1 papers
- DNAAF4 (dynein axonemal assembly factor 4): score 0.50; CTD, ORPHANET; 1 papers
- DNAAF3 (dynein axonemal assembly factor 3): score 0.50; CTD, ORPHANET; 1 papers
- DNAH9 (dynein axonemal heavy chain 9): score 0.30; ORPHANET; 2 papers
- FOXJ1 (forkhead box J1): score 0.30; ORPHANET; 1 papers
- DRC4 (dynein regulatory complex subunit 4): score 0.30; ORPHANET; 1 papers
- RPGR (retinitis pigmentosa GTPase regulator): score 0.30; ORPHANET; 0 papers
- SPAG1 (sperm associated antigen 1): score 0.30; ORPHANET; 1 papers
- OFD1 (OFD1 centriole and centriolar satellite protein): score 0.30; ORPHANET; 0 papers
- CCNO (cyclin O): score 0.30; ORPHANET; 2 papers
- DNAAF11 (dynein axonemal assembly factor 11): score 0.30; ORPHANET; 1 papers
- DNAH1 (dynein axonemal heavy chain 1): score 0.30; ORPHANET; 1 papers
- STK36 (serine/threonine kinase 36): score 0.30; ORPHANET; 1 papers
- ZMYND10 (zinc finger MYND-type containing 10): score 0.30; ORPHANET; 2 papers
- HYDIN (HYDIN axonemal central pair apparatus protein): score 0.30; ORPHANET; 1 papers
- DNAAF5 (dynein axonemal assembly factor 5): score 0.30; ORPHANET; 1 papers
- CCDC40 (coiled-coil domain 40 molecular ruler complex subunit): score 0.30; CTD; 1 papers
- ODAD2 (outer dynein arm docking complex subunit 2): score 0.30; ORPHANET; 1 papers
- CFAP298 (cilia and flagella associated protein 298): score 0.30; ORPHANET; 1 papers
- SPEF2 (sperm flagellar and cilia associated 2): score 0.30; ORPHANET; 1 papers
- ODAD4 (outer dynein arm docking complex subunit 4): score 0.30; ORPHANET; 1 papers
- RSPH3 (radial spoke head 3): score 0.30; ORPHANET; 1 papers
- CFAP300 (cilia and flagella associated protein 300): score 0.30; ORPHANET; 2 papers
- DRC2 (dynein regulatory complex subunit 2): score 0.30; ORPHANET; 1 papers
- RSPH1 (radial spoke head component 1): score 0.30; ORPHANET; 1 papers
- ODAD1 (outer dynein arm docking complex subunit 1): score 0.30; ORPHANET; 2 papers
- LRRC56 (leucine rich repeat containing 56): score 0.30; ORPHANET; 1 papers
- ODAD3 (outer dynein arm docking complex subunit 3): score 0.30; ORPHANET; 1 papers
- DNAAF6 (dynein axonemal assembly factor 6): score 0.30; ORPHANET; 1 papers
- CFAP221 (cilia and flagella associated protein 221): score 0.30; ORPHANET; 1 papers
- GAS2L2 (growth arrest specific 2 like 2): score 0.30; ORPHANET; 1 papers
- MCIDAS (multiciliate differentiation and DNA synthesis associated cell cycle protein): score 0.30; ORPHANET; 1 papers
- DNAJB13 (DnaJ heat shock protein family (Hsp40) member B13): score 0.30; ORPHANET; 1 papers
- DNAAF19 (dynein axonemal assembly factor 19): score 0.30; ORPHANET; 1 papers

Disease: Polynesian Bronchiectasis
UMLS: C4317124
